NEURODEVELOPMENTAL DISORDER WITH SPASTICITY, SEIZURES, AND BRAIN ABNORMALITIES
Rattus norvegicus, Rat Genome Database disease ontology annotations

This disease is an autosomal recessive disorder characterized by global developmental delay apparent in infancy, axial hypotonia, peripheral spasticity, and early-onset seizures of various types and severity. Affected individuals have delayed walking or are unable to walk and show impaired intellectual development with poor or absent speech.

Identifier: DOID:9005951
Synonyms: NEDSSBA; NSRP1-related disorder
Parent terms: is a epilepsy; is a Neurodevelopmental Disorders; is a Muscle Spasticity
Evidence codes: ISO sequence orthology

Genes annotated directly (1):
- Nsrp1 (nuclear speckle splicing regulatory protein 1): ISO from OMIM; ISO from ClinVar PMID:25741868
